microRNA set: Diabetes mellitus type 1
Species: Homo sapiens
Database: miEAA, MNDR precursor

microRNAs (411):
hsa-mir-1271, hsa-mir-193a, hsa-mir-636, hsa-mir-190a, hsa-mir-92b, hsa-mir-93, hsa-mir-188, hsa-mir-18b, hsa-mir-557, hsa-let-7e, hsa-mir-1245a, hsa-mir-616, hsa-mir-1471, hsa-mir-657, hsa-mir-517c, hsa-mir-944, hsa-mir-663b, hsa-mir-302c, hsa-mir-574, hsa-mir-10b, hsa-mir-599, hsa-mir-30b, hsa-mir-658, hsa-mir-1290, hsa-mir-589,
hsa-mir-361, hsa-mir-376b, hsa-mir-449a, hsa-mir-520c, hsa-mir-718, hsa-mir-30e, hsa-mir-527, hsa-mir-499b, hsa-mir-210, hsa-mir-144, hsa-mir-28, hsa-mir-181d, hsa-mir-378b, hsa-mir-519c, hsa-mir-517a, hsa-mir-19a, hsa-mir-614, hsa-mir-602, hsa-mir-922, hsa-mir-195, hsa-mir-34c, hsa-mir-151b, hsa-mir-1293, hsa-mir-122, hsa-mir-221,
hsa-mir-935, hsa-mir-382, hsa-mir-4306, hsa-mir-582, hsa-mir-1224, hsa-mir-1229, hsa-mir-494, hsa-mir-384, hsa-mir-610, hsa-mir-29c, hsa-mir-575, hsa-mir-33a, hsa-mir-301a, hsa-mir-544a, hsa-mir-1909, hsa-mir-146b, hsa-mir-451a, hsa-mir-1246, hsa-mir-492, hsa-mir-652, hsa-mir-628, hsa-mir-365a, hsa-mir-423, hsa-mir-577, hsa-mir-523,
hsa-mir-4257, hsa-mir-375, hsa-mir-500a, hsa-mir-32, hsa-mir-335, hsa-mir-31, hsa-mir-1179, hsa-mir-148b, hsa-mir-744, hsa-mir-192, hsa-mir-130b, hsa-mir-532, hsa-mir-1183, hsa-mir-539, hsa-mir-1207, hsa-mir-584, hsa-mir-367, hsa-mir-513b, hsa-mir-646, hsa-mir-449b, hsa-mir-204, hsa-mir-378h, hsa-mir-26b, hsa-mir-132, hsa-mir-324,
hsa-mir-621, hsa-mir-197, hsa-mir-181c, hsa-mir-1181, hsa-mir-297, hsa-mir-450b, hsa-mir-200a, hsa-mir-551a, hsa-mir-455, hsa-mir-338, hsa-mir-615, hsa-mir-767, hsa-mir-671, hsa-mir-662, hsa-let-7i, hsa-mir-372, hsa-mir-409, hsa-mir-637, hsa-mir-369, hsa-mir-107, hsa-mir-214, hsa-mir-544b, hsa-mir-1260a, hsa-mir-598, hsa-mir-365b,
hsa-mir-758, hsa-mir-95, hsa-mir-569, hsa-mir-155, hsa-mir-185, hsa-mir-302f, hsa-mir-520f, hsa-mir-422a, hsa-mir-302b, hsa-mir-601, hsa-mir-708, hsa-mir-640, hsa-mir-487b, hsa-mir-595, hsa-mir-520d, hsa-mir-1234, hsa-mir-27a, hsa-mir-525, hsa-mir-1322, hsa-mir-139, hsa-mir-148a, hsa-mir-141, hsa-mir-410, hsa-mir-661, hsa-mir-363,
hsa-mir-520b, hsa-mir-484, hsa-mir-2110, hsa-mir-933, hsa-mir-520e, hsa-mir-224, hsa-mir-519d, hsa-mir-374a, hsa-mir-622, hsa-mir-1301, hsa-mir-617, hsa-mir-106b, hsa-mir-20b, hsa-mir-505, hsa-mir-330, hsa-mir-635, hsa-mir-150, hsa-mir-23b, hsa-mir-489, hsa-mir-625, hsa-mir-18a, hsa-mir-630, hsa-mir-608, hsa-mir-873, hsa-mir-1266,
hsa-mir-493, hsa-mir-154, hsa-mir-373, hsa-mir-488, hsa-mir-136, hsa-mir-502, hsa-mir-346, hsa-mir-10a, hsa-let-7c, hsa-mir-378a, hsa-mir-302e, hsa-mir-383, hsa-mir-2355, hsa-mir-370, hsa-mir-217, hsa-mir-1299, hsa-mir-99a, hsa-mir-208b, hsa-mir-320a, hsa-mir-378e, hsa-mir-495, hsa-mir-520h, hsa-mir-766, hsa-mir-506, hsa-mir-190b,
hsa-mir-1202, hsa-mir-1286, hsa-mir-632, hsa-mir-1305, hsa-mir-499a, hsa-mir-520g, hsa-mir-345, hsa-mir-612, hsa-mir-1256, hsa-mir-323b, hsa-mir-432, hsa-mir-1323, hsa-mir-378c, hsa-mir-198, hsa-mir-377, hsa-mir-431, hsa-mir-760, hsa-mir-642a, hsa-let-7g, hsa-mir-1273c, hsa-mir-592, hsa-mir-611, hsa-mir-30a, hsa-mir-299, hsa-mir-490,
hsa-mir-452, hsa-mir-572, hsa-mir-552, hsa-mir-202, hsa-mir-600, hsa-mir-511, hsa-mir-146a, hsa-mir-448, hsa-mir-491, hsa-mir-411, hsa-mir-147b, hsa-mir-1915, hsa-mir-379, hsa-mir-593, hsa-mir-216b, hsa-mir-942, hsa-mir-300, hsa-mir-3151, hsa-mir-15b, hsa-mir-769, hsa-mir-564, hsa-mir-1287, hsa-mir-2861, hsa-mir-96, hsa-mir-638,
hsa-mir-149, hsa-mir-23a, hsa-mir-147a, hsa-mir-193b, hsa-mir-567, hsa-mir-15a, hsa-mir-302a, hsa-mir-641, hsa-mir-200c, hsa-mir-196b, hsa-mir-605, hsa-mir-98, hsa-mir-34a, hsa-mir-570, hsa-mir-1227, hsa-mir-22, hsa-mir-425, hsa-mir-100, hsa-mir-191, hsa-mir-151a, hsa-mir-504, hsa-mir-874, hsa-mir-429, hsa-mir-548b, hsa-mir-211,
hsa-mir-497, hsa-mir-483, hsa-mir-501, hsa-mir-885, hsa-mir-596, hsa-mir-542, hsa-mir-205, hsa-mir-590, hsa-mir-339, hsa-mir-20a, hsa-mir-1231, hsa-mir-376c, hsa-mir-215, hsa-mir-27b, hsa-mir-433, hsa-mir-152, hsa-mir-186, hsa-mir-1469, hsa-mir-711, hsa-mir-518e, hsa-mir-424, hsa-mir-548c, hsa-mir-520a, hsa-mir-325, hsa-mir-200b,
hsa-mir-518c, hsa-mir-301b, hsa-mir-675, hsa-mir-1247, hsa-mir-374b, hsa-mir-328, hsa-mir-659, hsa-mir-503, hsa-mir-500b, hsa-mir-663a, hsa-mir-133b, hsa-mir-519b, hsa-mir-421, hsa-mir-199b, hsa-mir-571, hsa-mir-1245b, hsa-mir-1249, hsa-mir-130a, hsa-mir-25, hsa-mir-381, hsa-mir-208a, hsa-mir-21, hsa-mir-650, hsa-mir-33b, hsa-mir-1297,
hsa-mir-668, hsa-mir-545, hsa-mir-938, hsa-mir-765, hsa-mir-340, hsa-mir-331, hsa-mir-633, hsa-mir-526b, hsa-mir-134, hsa-mir-378f, hsa-mir-1180, hsa-mir-337, hsa-mir-320e, hsa-mir-296, hsa-mir-1827, hsa-mir-1236, hsa-mir-323a, hsa-mir-508, hsa-mir-583, hsa-mir-342, hsa-mir-362, hsa-mir-513c, hsa-mir-627, hsa-mir-30d, hsa-mir-17,
hsa-mir-3186, hsa-mir-660, hsa-mir-3148, hsa-mir-216a, hsa-mir-182, hsa-mir-619, hsa-mir-518b, hsa-mir-29a, hsa-mir-223, hsa-mir-326, hsa-mir-648, hsa-mir-522, hsa-mir-183, hsa-mir-302d, hsa-mir-518f, hsa-mir-1296, hsa-mir-106a, hsa-mir-510, hsa-mir-454, hsa-mir-591, hsa-mir-629, hsa-mir-125a, hsa-mir-561, hsa-mir-487a, hsa-mir-524,
hsa-mir-1303, hsa-mir-642b, hsa-mir-34b, hsa-mir-655, hsa-mir-647, hsa-mir-624, hsa-mir-498, hsa-mir-187, hsa-mir-143, hsa-mir-135b, hsa-mir-519e, hsa-mir-127, hsa-mir-603, hsa-mir-145, hsa-mir-451b, hsa-mir-1275, hsa-mir-371a, hsa-mir-449c, hsa-mir-485, hsa-mir-654, hsa-mir-1258, hsa-mir-140, hsa-mir-378i, hsa-let-7d, hsa-mir-99b,
hsa-mir-3196, hsa-mir-212, hsa-mir-142, hsa-mir-1228, hsa-mir-3940, hsa-mir-378g, hsa-mir-298, hsa-mir-3163, hsa-mir-507, hsa-mir-126, hsa-mir-222
